Organism: Homo sapiens
Source: Enrichr library BioPlex 2017
Set type: proteins that physically interact with the named protein or belong to its complex
Resource: http://bioplex.hms.harvard.edu/

Genes (15):
ZNF223, H1-6, TRIM44, ZNF707, GPATCH4, ZNF324B, PPP1R15A, MAPK6, ZNF169, UBE2O, SDC2, HSPB8, KLHL40, ZNF550, APP

Gene set: ZNF92
